chemerin
Homo sapiens, Harmonizome dataset GeneRIF Biological Term Annotations

Set type: biological term
Association: gene-biological term associations from literature-supported statements describing functions of genes
Measurement: association by literature curation

Genes (22):
ADIPOQ, AHSG, CCL2, CCRL2, CHN1, CMKLR1, CPB2, CPN1, CTSK, CTSL, CTSS, GRN, ITLN1, KLK7, LEP, NAMPT, NR1H4, RARRES2, RBP4, SERPINA12, TLR4, VEGFA
